PHF1 (PHD finger protein 1)
Homo sapiens, ChEA3 tissue library, lung

Content: genes co-expressed with the factor in samples of this tissue

Co-expressed genes (300):
SMAP2, ITPKB, PIM3, SYTL3, BTG1, PDE4A, FYN, RORA, CYTH1, CREM, HECA, TSC22D3, STAT5A, PNRC1, ARID5A, ALKBH5, PPP1R16B, SIAH2, PTGER4, ZFP36L2, PIK3IP1, ABHD17A, SPSB3, CYTIP, ZHX2,
NFKB1, CD7, RP11-61L23.2, RELB, RHBDD2, RASSF5, TSPYL2, PBX4, TNFRSF1B, STAT5B, RNF166, GTPBP1, FOXO1, TBC1D10A, NSMCE3, UBC, TERF2IP, BATF, PITPNC1, JUND, DEDD2, LPAR2, ADORA2A, PPP3CC, GUK1,
RNF10, RASGRP1, CCSER2, DUSP2, ORAI1, AC125232.1, SNAI3, PIM1, CORO7, AKAP17A, DEF6, BRD1, DUSP8, TNIP2, FNBP1, GNA13, HLA-B, DUSP10, MAP3K3, KLF6, RUNX3, ELL, RALGDS, MYLIP, IL12RB2,
BMAL1, NFIL3, DUSP1, SIPA1, DNAJB1, ERN1, TAP1, CERK, LRRC8C, GFI1, HBP1, SESN1, IP6K1, PRDM1, RHOH, GYPC, ADGRE5, GRK2, BCL3, P2RY10, MAP2K3, STK17A, PLCL2, RASSF1, PER1,
FBXL14, INPP5D, PIM2, HLA-C, RAB8B, DENND1C, KLHL21, CHST7, CDC14A, CSRNP1, PPTC7, ZBTB48, STIMATE-MUSTN1, CDC42SE2, SIK3, RFTN1, ISG20, TNFAIP3, CDR2, SLC2A3, TNFRSF18, MSL2, PIK3R1, CD53, AKAP8L,
TNFRSF4, HLA-A, FRAT2, SIGIRR, CD40LG, S1PR4, BTG3, GATA3, SARAF, SELENOK, ANKRD37, PELI1, YPEL3, SLC7A5P2, IRF1, PRKCH, DNAJB9, RNF38, ARL4C, CYLD, DDX24, ARRDC2, RSBN1, METRNL, SH2D2A,
FAM107B, ID2, RAB39B, MXI1, DDIT4, TIFA, KIF21B, GPBP1, JUNB, NFATC1, IKZF1, NOD2, ZC3H12A, SLC71A1, CLEC2B, ARHGEF1, ITPRIPL1, TXNDC11, TOMM20P2, GNAI2, ELMO2, ADAM8, STIMATE, ZC3HAV1, RP11-572P18.1,
ARF6, PRKD2, TRAV8-4, CTLA4, MGAT4A, TESK1, CSGALNACT2, LCP1, ZDHHC18, TRABD, NLRP6, CREBRF, IL2RG, HAPLN3, PREX1, ACAP1, MYO1G, INPP5K, NR4A2, NR1H2, CD28, PLCD1, PPP1R15A, CXCR4, SUN2,
TGFB1, GBP2, SLAMF1, CD5, BTN2A1, TRBJ2-2, POLDIP3, KLRB1, SLC25A38, ZNF574, SATB1, TBX21, MVB12B, ICOS, SMAD7, HERPUD2, TRAF1, GNG2, NOP53, CNOT8, IL21R, PRR14, MOAP1, MTFP1, UBE2D3,
IL7R, SOCS1, RELA, GNA15, CCR6, CDK9, RGS14, KMT2E, IL10RA, IER5, LITAF, ZFP36, RP11-887P2.3, RP11-23J18.1, ZNF335, ZNF296, GNL1, FBXL15, FAM53B, B4GALT3, RASAL3, XCL1, CCDC69, ARHGAP45, SLC75A1,
RP11-651P23.4, MPZL3, NFKBIE, NFATC2, HMCES, EHD1, PDE4B, XBP1, TGIF2, MAP3K8, TRGC1, SRGN, RNPEPL1, CD6, ZNF821, TFEB, CLK1, ZNF394, TRAJ11, ITK, CD96, ZNF831, ARHGAP9, MGAT1, RPS6KA1,
BANP, GMIP, BTN3A1, SLC25A42, CBX7, TRAV8-2, FKBP11, NIBAN1, HLA-H, SAP30, JMJD6, IRF4, PLEKHO2, ZC3H7A, PPM1B, HABP4, ITM2A, DPP7, ELF1, P2RY8, ZBTB2, SH3TC1, TMC6, KCNA3, CCR8
